Set: il17ra
Organism: Homo sapiens
Source: Harmonizome dataset GeneRIF Biological Term Annotations
Set type: biological term
Association: gene-biological term associations from literature-supported statements describing functions of genes
Measurement: association by literature curation
interleukin 17 receptor A. Interleukin 17A (IL17A) is a proinflammatory cytokine secreted by activated T-lymphocytes. It is a potent inducer of the maturation of CD34-positive hematopoietic precursors into neutrophils. The transmembrane protein encoded by this gene (interleukin 17A receptor; IL17RA) is a ubiquitous type I membrane glycoprotein that binds with low affinity to interleukin 17A. Interleukin 17A and its receptor play a pathogenic role in many inflammatory and autoimmune diseases such as rheumatoid arthritis. Like other cytokine receptors, this receptor likely has a multimeric structure. Alternative splicing results in multiple transcript variants encoding different isoforms. [provided by RefSeq, Feb 2014] (NCBI Entrez Gene Database, 23765)

Genes (13):
- IL15 (interleukin 15)
- IL17A (interleukin 17A)
- IL17F (interleukin 17F)
- IL17RA (interleukin 17 receptor A)
- IL17RB (interleukin 17 receptor B)
- IL17RC (interleukin 17 receptor C)
- IL2 (interleukin 2)
- IL22RA1 (interleukin 22 receptor subunit alpha 1)
- IL23R (interleukin 23 receptor)
- IL25 (interleukin 25)
- MAPK1 (mitogen-activated protein kinase 1)
- MAPK3 (mitogen-activated protein kinase 3)
- NFKB1 (nuclear factor kappa B subunit 1)
